memory B cell differentiation
Mus musculus, Gene Ontology annotations

The process in which a B cell acquires the specialized features of a memory B cell. Memory B cells are cells that can respond rapidly to antigen re-exposure by production of high-affinity antibody.

Identifier: GO:0002319
Synonyms: memory B lymphocyte differentiation; memory B-cell differentiation; memory B-lymphocyte differentiation
Parent terms: is a mature B cell differentiation involved in immune response; is a immunological memory formation process
Aspect: biological process
Evidence codes: IMP mutant phenotype

Genes annotated directly (1):
- St3gal1 (ST3 beta-galactoside alpha-2,3-sialyltransferase 1): involved in, IMP PMID:10755614
